Curated Gene Ontology annotations of one organism
Evidence codes: IDA direct assay

defense response to fungus (biological process, GO:0050832)
- P86781 (Amaryllin): involved in, IDA PMID:19478451

Organism: Amaryllis belladonna
